# DSP

Organism: Homo sapiens
Source: Enrichr library Enrichr Submissions TF-Gene Coocurrence
Set type: genes that most often occur with a transcription factor in gene lists submitted by users
Resource: http://amp.pharm.mssm.edu/Enrichr

Genes (299):
ERBB3, CRYAB, CDK1, ATP1B1, IQGAP1, LIMA1, AKAP12, THBS1, TUBB2A, FLNA, F2RL1, ACTB, VCL, GDF15, EMP1, KRT8, ACTG1, EEF2, ERRFI1, CLTC, ACTA2, KRT19, PKM, ALDOA, DDIT4,
HSP90B1, SGK1, COL1A2, GJA1, TAGLN, COL1A1, NQO1, TXNIP, EFEMP1, TIMP3, SPTBN1, CPA4, MYH9, S100A11, HOOK1, TOP2A, F11R, CLU, PABPC1, DUSP1, CA2, CSTB, CYP1B1, CCN2, CLDN4,
LMNA, SDC1, TRAF3, CLDN7, PRNP, PTPRF, FHL1, S100A6, POSTN, ANXA2, LAMC2, FSTL1, EEF1A1, CHEK2, KRT17, DPYSL2, CDH2, CCND1, VCAN, RRM2, JAG1, EZR, ABLIM1, CXCL12, ID2,
GPRC5A, ZFP36L1, AHNAK2, S100A10, GSN, P4HB, ANXA4, POLR1G, SPP1, MRTFA, FLNB, SPINT1, NFKBIA, DCN, IGFBP3, CTSD, LRIG1, CDH3, TIMP2, COL3A1, SEMA3C, ICAM1, CALD1, MYL9, SERPINH1,
PHLDB2, HES1, ALCAM, GAPDH, TUBA4A, SULF2, HSPG2, COL5A1, COL4A1, DST, PTGS2, KRT5, TUBB, FLNC, SPINT2, PMEPA1, CPE, FABP5, EGR1, FOS, CDKN1A, ANXA5, MYO5B, VIM, DUSP6,
TPM1, PRSS23, PLEC, ACTN1, CLDN1, FGFR1, ADM, SERPINB8, TAGLN2, IRF6, SLC7A5, ATP1A1, HOOK2, FASN, AHNAK, JUP, ANXA3, ANK3, FAT1, SDC4, TUBB6, ITGA3, PERP, LMO7, LIMCH1,
SLC38A2, TGM2, CD44, TNC, EGFR, EPAS1, FHL2, MRPS7, PAPSS2, ESRP1, ITM2C, MATN2, LGALS1, TUBA1A, ADAMTS1, IGFBP4, FN1, VEGFA, LGALS3, CDH1, APOE, C3, LAD1, KRT7, F3,
CRABP2, DNPEP, RTN4, HSPA8, PODXL, PRG2, YWHAZ, KLF6, PRKCSH, SFN, DHCR24, SELENOP, MKI67, SERPINE2, SERPINE1, GJB2, BHLHE40, APP, ACTN4, TNFRSF12A, PTP4A3, FTH1, ITGA6, HSP90AB1, LAMB1,
CD24, TJP2, TINAGL1, PSAT1, TFRC, CXADR, PLOD2, KLF4, HSP90AA1, ENO1, TACSTD2, GLUL, IER3, IGFBP5, S100A16, TGFBI, ANXA1, H1-2, IGFBP7, IFITM3, NDRG1, MYC, PDLIM1, ABCA1, ID1,
PKP2, HSPA5, TNS1, DSG2, CCND2, CELSR1, KLF5, PHLDA1, CD9, HSPA1A, ASS1, MAP1B, NCOA3, GPX3, CCN1, IGFBP2, DDR2, COL6A3, MGP, MME, ID3, PLK2, JUNB, MET, SPARC,
HSPB1, ATF3, ALDH1A1, EPHA2, GPNMB, FBN1, COL4A2, B2M, SLC2A1, TUBA1C, PCDHB16, MYOF, PLS3, MLF2, PXDN, LDHA, COL18A1, CKB, CXCL10, RHOB, HTRA1, KRT18, KRT14, GADD45B, MYH14,
LOXL2, CTDSP2, AURKB, LAMB3, CSRP1, SOX9, MAL2, PALLD, DLC1, S100A4, LAMC1, EPRS1, TSPAN13, NPM1, DSC2, ITGB4, EPCAM, PPL, JUN, BASP1, SAT1, CAV1, LGALS3BP, MT2A
